Gene list: tead3a
Species: Danio rerio
Database: FishEnrichr library GO Biological Process 2018
Set type: genes annotated to a Gene Ontology biological process

Genes (53):
supt5h, ssbp4, spx, znf148, nrip1a, nr1d2b, raraa, sox11a, hif1ab, asxl1, taf9, si:ch73-21k16, abraa, hoxd3a, sox4b, gata6, ldb2a, nrip1b, lpin1a, sox11b, ikzf2, rarab, rnf4, ppardb, rbmx,
gata4, e2f7, e2f8, si:ch73-63e15, sox4a, gal, kdm1a, abrab, thrb, gata5, ikzf5, taf1, taf2, thraa, nr5a1a, hoxb2a, si:ch211-165g14, med19b, hif1aa, ssbp2b, ldb2b, ercc3, ikzf1, tfap2b, chuk,
asxl2, med19a, myod1
